Organism: Homo sapiens
Source: miEAA, TransmiR Transcription factors precursor

microRNAs (19):
hsa-mir-200c, hsa-mir-4507, hsa-mir-4485, hsa-mir-12136, hsa-mir-29a, hsa-mir-3648-2, hsa-mir-429, hsa-mir-141, hsa-mir-4538, hsa-mir-10396a, hsa-mir-185, hsa-mir-155, hsa-mir-29c, hsa-mir-200b, hsa-mir-4539, hsa-mir-200a, hsa-mir-34a, hsa-mir-29b-1, hsa-mir-4537

microRNA set: HDAC4
